# decreased circulating copper level

Organism: Rattus norvegicus
Source: Rat Genome Database, Mammalian Phenotype annotations

less than the normal concentration of copper in the blood

Genes whose perturbation gives this phenotype (2):
- Atp7b (ATPase copper transporting beta): PMID:17303181
- Cp (ceruloplasmin): PMID:31560858

Identifier: MP:0006349
Synonyms: hypocupraemia; hypocupremia; reduced circulating copper level
Parent terms: is a abnormal circulating copper level; is a decreased circulating mineral level
